Organism: Xenopus tropicalis
Source: Alliance of Genome Resources disease annotations
Evidence codes: IEA electronic annotation

Associated genes (1):
- donson (downstream neighbor of SON): implicated via orthology, IEA based on DONSON (Hsa)

Disease: microcephaly-micromelia syndrome
A syndrome that is characterized by intrauterine growth retardation (IUGR), marked microcephaly, craniosynostosis, and severe malformation of the limbs, especially the arms and that has material basis in homozygous mutation in the DONSON gene on chromosome 21q22. Biallelic mutation in the DONSON gene can also cause microcephaly, short stature, and limb abnormalities, a less severe disorder.
Identifier: DOID:0081432
Parent terms: is a microcephaly; is a syndrome; is a osteochondrodysplasia
